Set: Trichomonas Infections
Species: Homo sapiens
Database: Enrichr library DisGeNET
Set type: genes associated with a disease
Resource: https://www.disgenet.org

Genes (14):
- ACTN2 (actinin alpha 2)
- ERVK-10 (endogenous retrovirus group K member 10)
- ERVK-18 (endogenous retrovirus group K member 18)
- ERVK-19 (endogenous retrovirus group K member 19, envelope)
- ERVK-21 (endogenous retrovirus group K member 21, envelope)
- ERVK-24 (endogenous retrovirus group K member 24)
- ERVK-25 (endogenous retrovirus group K member 25)
- ERVK-7 (endogenous retrovirus group K member 7)
- ERVK-8 (endogenous retrovirus group K member 8, envelope)
- ERVK-9 (endogenous retrovirus group K member 9)
- TLR4 (toll like receptor 4)
- TLR9 (toll like receptor 9)
- WASF3 (WASP family member 3)
- WNT2 (Wnt family member 2)
